Relations of Saccharomyces cerevisiae SIP1 in curated interaction databases, through Pathway Commons

SIP1 interacts with CCR4 (BioGRID) [PMID 29158339]; LSM1 (IntAct/BioGRID) [PMID 10900456].